# sex determination

Organism: Homo sapiens
Source: Harmonizome dataset GO Biological Process Annotations 2015
Set type: biological process

Any process that establishes and transmits the specification of sexual status of an individual organism. (Gene Ontology, GO_0007530)

Genes (22):
SOX3, CITED2, SRD5A1, WNT4, SF1, FGF9, TCF21, SRY, DMRT1, WT1, AMH, INSR, SOX9, MAP3K4, SIX4, FOXL2, INSRR, NR5A1, PTGDR, DHH, NR0B1, IGF1R

Link: http://amigo.geneontology.org/amigo/term/GO:0007530
